Aplasia/Hypoplasia of the pubic bone
Homo sapiens, Human Phenotype Ontology gene annotations

Absence or underdevelopment of the pubic bone.

Identifier: HP:0009104
Synonyms: Absent/small pubic bones; Absent/underdeveloped pubic bones; Hypoplastic/aplastic pubic bones
Parent terms: is a Abnormal pubic bone morphology; is a Aplasia/Hypoplasia involving the pelvis
Child terms with annotated genes: Hypoplastic pubic bone (20); Aplastic pubic bone (1)

Genes with this phenotype in their diseases (2):
- SETBP1 (SET binding protein 1): Schinzel-Giedion midface retraction syndrome (OMIM:269150)
- WNT7A (Wnt family member 7A): phocomelia, Schinzel type (OMIM:276820, frequent)

Further genes annotated to more specific terms (19):
- FGFR2 (fibroblast growth factor receptor 2)
- COL2A1 (collagen type II alpha 1 chain)
- PIGG (phosphatidylinositol glycan anchor biosynthesis class G (EMM blood group))
- LETM1 (leucine zipper and EF-hand containing transmembrane protein 1)
- INTU (inturned planar cell polarity protein)
- HSPG2 (heparan sulfate proteoglycan 2)
- TBX15 (T-box transcription factor 15)
- COL11A2 (collagen type XI alpha 2 chain)
- NELFA (negative elongation factor complex member A)
- CUL7 (cullin 7)
- CPLX1 (complexin 1)
- ABCC9 (ATP binding cassette subfamily C member 9)
- CCDC8 (coiled-coil domain containing 8 subunit of 3M complex)
- NSD2 (nuclear receptor binding SET domain protein 2)
- OBSL1 (obscurin like cytoskeletal adaptor 1)
- MATN3 (matrilin 3)
- INPPL1 (inositol polyphosphate phosphatase like 1)
- CTBP1 (C-terminal binding protein 1)
- KAT6B (lysine acetyltransferase 6B)
